Disease: Rothmund-Thomson syndrome
Species: Caenorhabditis elegans
Database: Alliance of Genome Resources disease annotations
Description: A skin disease characterized by poikiloderma, congenital bone defects, and an increased risk of osteosarcoma in childhood and skin cancer later in life that has material basis in homozygous or compound heterozygous mutation in the DNA helicase gene RECQL4 on chromosome 8q24.
Identifier: DOID:2732
Synonyms: congenital poikiloderma; poikiloderma congenitale; poikiloderma congenitale of Rothmund-Thomson; poikiloderma congenitales; poikiloderma of Rothmund Thomson; Rothmund-Thomson poikiloderma
Parent terms: is a syndrome; is a Skin Abnormalities; is a Infant, Newborn, Diseases; is a Genetic Skin Diseases; is a DNA Repair-Deficiency Disorders
Evidence codes: IEA electronic annotation

Associated genes (2):
- apc-1 (Anaphase-promoting complex subunit 1): implicated via orthology, IEA based on ANAPC1 (Hsa)
- C36B1.14 (Cysteine-rich PDZ-binding protein): implicated via orthology, IEA based on CRIPT (Hsa)
